GOBP_POSITIVE_REGULATION_OF_T_CELL_MEDIATED_CYTOTOXICITY
Mus musculus, MSigDB 2026.2.Mm, GO biological process

positive regulation of T cell mediated cytotoxicity

Exact source: GO:0001916

Members (37):
- Azgp1 (alpha-2-glycoprotein 1, zinc)
- B2m (beta-2 microglobulin)
- Cd1d1 (CD1d1 antigen)
- Cyrib (CYFIP related Rac1 interactor B)
- Fadd (Fas associated via death domain)
- H2-D1 (histocompatibility 2, D region locus 1)
- H2-K1 (histocompatibility 2, K1, K region)
- H2-M1 (histocompatibility 2, M region locus 1)
- H2-M10.1 (histocompatibility 2, M region locus 10.1)
- H2-M11 (histocompatibility 2, M region locus 11)
- H2-M2 (histocompatibility 2, M region locus 2)
- H2-M3 (histocompatibility 2, M region locus 3)
- H2-M9 (histocompatibility 2, M region locus 9)
- H2-Q10 (histocompatibility 2, Q region locus 10)
- H2-Q6 (histocompatibility 2, Q region locus 6)
- H2-Q7 (histocompatibility 2, Q region locus 7)
- H2-T23 (histocompatibility 2, T region locus 23)
- H2-T24 (histocompatibility 2, T region locus 24)
- H2-T3 (histocompatibility 2, T region locus 3)
- H60b (histocompatibility 60b)
- H60c (histocompatibility 60c)
- Hspa8 (heat shock protein family A (Hsp70) member 8)
- Il12a (interleukin 12a)
- Il12b (interleukin 12b)
- Il23a (interleukin 23, alpha subunit p19)
- Mr1 (major histocompatibility complex, class I-related)
- Nectin2 (nectin cell adhesion molecule 2)
- P2rx7 (purinergic receptor P2X, ligand-gated ion channel, 7)
- Pnp (purine-nucleoside phosphorylase)
- Ptprc (protein tyrosine phosphatase receptor type C)
- Pvr (poliovirus receptor)
- Raet1d (retinoic acid early transcript delta)
- Raet1e (retinoic acid early transcript 1E)
- Slc22a13 (solute carrier family 22 (organic cation transporter), member 13)
- Stx7 (syntaxin 7)
- Tap2 (transporter 2, ATP-binding cassette, sub-family B (MDR/TAP))
- Xcl1 (chemokine (C motif) ligand 1)
